Phenotype: short lower incisors
Species: Mus musculus
Database: Mouse Genome Informatics, Mammalian Phenotype annotations of single-gene genotypes
Description: reduced length of the lower set of long teeth that are the most anterior and prominent in the jaw
Identifier: MP:0030089
Synonyms: decreased lower incisor length; decreased mandibular incisor length; reduced lower incisor length; reduced mandibular incisor length; short mandibular incisors
Parent terms: is a short incisors; is a small lower incisors

Genes whose perturbation gives this phenotype (6):
- Amelx (amelogenin, X-linked): Amelx<Rgsc888>/Amelx<+> PMID:20067920; Amelx<Rgsc888>/Y PMID:20067920
- Dlx5 (distal-less homeobox 5): Dlx5<tm1Jlr>/Dlx5<tm1Jlr> PMID:10433912
- Grem2 (gremlin 2, DAN family BMP antagonist): Grem2<em1Stpg>/Grem2<em1Stpg> PMID:34333627
- Irx1 (Iroquois homeobox 1): Irx1<tm1(KOMP)Vlcg>/Irx1<tm1(KOMP)Vlcg> PMID:28746823
- Mmp14 (matrix metallopeptidase 14 (membrane-inserted)): Mmp14<tm1Ktry>/Mmp14<tm1Ktry> PMID:10737763
- Ostm1 (osteopetrosis associated transmembrane protein 1): Ostm1<gl>/Ostm1<gl> PMID:1155801
